DENR (Homo sapiens): relations recorded in curated interaction databases

DENR interacts with ACADVL (IntAct) [PMID 18337751]; ACAP2 (BioGRID) [PMID 35831314]; ALB (IntAct) [PMID 18337751]; AMZ2 (IntAct/BioGRID) [PMID 28514442]; ASXL2 (BioGRID) [PMID 36180891]; ATG13 (IntAct/BioGRID) [PMID 28514442, 33961781]; ATG16L1 (BioGRID) [PMID 30196744]; BTBD1 (IntAct/BioGRID) [PMID 28514442, 33961781]; CCNF (BioGRID) [PMID 36114006]; CDK1 (IntAct) [PMID 18337751]; CDK5R1 (IntAct/BioGRID) [PMID 26186194, 28514442, 33961781]; CFTR (IntAct) [PMID 36012204]; CHGA (IntAct/BioGRID) [PMID 28514442, 33961781]; COPS2 (IntAct/BioGRID) [PMID 28514442, 33961781]; COPS3 (BioGRID) [PMID 33961781]; COPS4 (IntAct/BioGRID) [PMID 28514442, 33961781]; COPS5 (IntAct/BioGRID) [PMID 28514442, 33961781]; COPS6 (IntAct/BioGRID) [PMID 28514442, 33961781]; COPS7A (IntAct/BioGRID) [PMID 28514442, 33961781]; COPS7B (IntAct/BioGRID) [PMID 28514442, 33961781]; DHTKD1 (IntAct/BioGRID) [PMID 28514442]; DMAP1 (BioGRID) [PMID 22939629]; DOCK11 (IntAct/BioGRID) [PMID 28514442, 33961781]; DUSP5 (BioGRID) [PMID 27432908]; EEF2K (IntAct/BioGRID) [PMID 18337751].
DENR interacts with EIF2D (BioGRID) [PMID 26344197]; EIF4A3 (IntAct) [PMID 18337751]; ELAVL1 (BioGRID) [PMID 19322201]; ENG (IntAct/BioGRID) [PMID 31540324]; EWSR1 (BioGRID) [PMID 24999758]; FGB (IntAct/BioGRID) [PMID 28514442, 33961781]; FSD1 (IntAct/BioGRID) [PMID 26186194, 28514442]; H2BC3 (BioGRID) [PMID 27248496]; H4C1 (BioGRID) [PMID 27248496]; H4C11 (BioGRID) [PMID 27248496]; H4C12 (BioGRID) [PMID 27248496]; H4C13 (BioGRID) [PMID 27248496]; H4C14 (BioGRID) [PMID 27248496]; H4C15 (BioGRID) [PMID 27248496]; H4C16 (BioGRID) [PMID 27248496]; H4C2 (BioGRID) [PMID 27248496]; H4C3 (BioGRID) [PMID 27248496]; H4C4 (BioGRID) [PMID 27248496]; H4C5 (BioGRID) [PMID 27248496]; H4C6 (BioGRID) [PMID 27248496]; H4C8 (BioGRID) [PMID 27248496]; H4C9 (BioGRID) [PMID 27248496]; HMGB3 (BioGRID) [PMID 22863883]; HNRNPA2B1 (BioGRID) [PMID 22863883]; HNRNPD (BioGRID) [PMID 22863883].
DENR interacts with HSPA1A (BioGRID) [PMID 32687490]; HSPA1B (BioGRID) [PMID 32687490]; HSPA7 (BioGRID) [PMID 32687490]; KAT6A (BioGRID) [PMID 36180891]; MAPT (IntAct/BioGRID) [PMID 28514442, 33961781, 34757590, 35063084]; MARCHF5 (IntAct) [PMID 16874301, 16936636]; MCTS1 (IntAct/BioGRID/HPRD) [PMID 16169070, 21516116, 22939629, 26344197, 28514442, 32296183 and 1 more]; METAP2 (IntAct) [PMID 18337751]; MSX2 (BioGRID) [PMID 35356984]; NELFB (IntAct/BioGRID) [PMID 20195357]; NFKBIA (IntAct/BioGRID) [PMID 26186194, 28514442, 33961781]; NLRX1 (BioGRID) [PMID 22939629]; NSUN4 (IntAct/BioGRID) [PMID 28514442, 33961781]; NTMT1 (IntAct/BioGRID) [PMID 28514442, 33961781]; NUDT6 (IntAct/BioGRID) [PMID 26186194, 28514442, 33961781]; OXNAD1 (IntAct/BioGRID) [PMID 26186194, 28514442]; PA2G4 (IntAct) [PMID 18337751]; PAK4 (IntAct) [PMID 29100370]; PDK1 (BioGRID) [PMID 28514442, 33961781]; PDLIM5 (IntAct/BioGRID) [PMID 28514442, 33961781]; PLEKHA4 (BioGRID) [PMID 31091453]; PPP1CB (BioGRID) [PMID 22863883]; PRNP (IntAct/BioGRID) [PMID 29791485]; RAF1 (BioGRID) [PMID 36244648]; RB1CC1 (IntAct/BioGRID) [PMID 28514442, 33961781].
DENR interacts with RBX1 (BioGRID) [PMID 30349055]; RECQL4 (BioGRID) [PMID 29229926]; RPL10 (BioGRID) [PMID 22863883]; RPS27A (HPRD) [PMID 16874301]; RWDD2B (IntAct/BioGRID) [PMID 26186194, 28514442]; SLC25A32 (IntAct/BioGRID) [PMID 26186194, 28514442]; SNRNP27 (IntAct/BioGRID) [PMID 28514442, 33961781]; TALDO1 (IntAct/BioGRID) [PMID 26186194, 28514442]; TNIP2 (BioGRID) [PMID 27609421]; TRIM67 (BioGRID) [PMID 36215168]; TRMT1 (BioGRID) [PMID 35831314]; TTC5 (BioGRID) [PMID 35831314]; UBA52 (HPRD) [PMID 16874301]; UBB (HPRD) [PMID 16874301]; UBC (IntAct/HPRD) [PMID 16874301, 16936636]; UBXN1 (BioGRID) [PMID 22863883]; USP47 (IntAct/BioGRID) [PMID 28514442, 33961781]; VDAC2 (IntAct/BioGRID) [PMID 28514442, 33961781]; XPO1 (BioGRID) [PMID 26673895]; XRCC4 (BioGRID) [PMID 22939629]; ZRANB1 (BioGRID) [PMID 35944360].